# regulation of definitive erythrocyte differentiation

Organism: Canis lupus familiaris
Source: Gene Ontology annotations
Aspect: biological process
Evidence codes: IEA electronic annotation

Any process that modulates the rate, frequency, or extent of definitive erythrocyte differentiation. Definitive erythrocyte differentiation occurs as part of the process of definitive hemopoiesis.

Genes annotated directly (2):
- GATA1 (GATA binding protein 1): involved in, IEA
- ZFPM1 (zinc finger protein, FOG family member 1): involved in, IEA

Identifier: GO:0010724
Synonyms: regulation of definitive erythropoiesis; regulation of definitive RBC differentiation; regulation of definitive red blood cell differentiation
Parent terms: is a regulation of erythrocyte differentiation
Regulates: regulates definitive erythrocyte differentiation
